PMC3110938__F2
Homo sapiens, Harmonizome dataset PFOCR Pathway Figure Associations 2023

Genome-wide dissection of microRNA functions and co-targeting networks using gene-set signatures (Pathway Figure Optical Character Recognition, )

Study: PMC3110938
Link: https://pfocr.wikipathways.org/figures/PMC3110938__F2.html
Set type: pathway

Genes (12):
- CDC42 (cell division cycle 42)
- CREB5 (cAMP responsive element binding protein 5)
- HGF (hepatocyte growth factor)
- IGF1 (insulin like growth factor 1)
- INS (insulin)
- INSR (insulin receptor)
- MAP3K3 (mitogen-activated protein kinase kinase kinase 3)
- MET (MET proto-oncogene, receptor tyrosine kinase)
- MTOR (mechanistic target of rapamycin kinase)
- PREX1 (phosphatidylinositol-3,4,5-trisphosphate dependent Rac exchange factor 1)
- PTPN1 (protein tyrosine phosphatase non-receptor type 1)
- RAC1 (Rac family small GTPase 1)
